Organism: Homo sapiens
Source: Harmonizome dataset COMPARTMENTS Text-mining Protein Localization Evidence Scores
Set type: cellular component
Association: protein-cellular component associations from automated text-mining of biomedical literature
Measurement: association by text-mining

Genes (64):
- LNPK (lunapark, ER junction formation factor)
- MSMP (microseminoprotein, prostate associated)
- TMEM33 (transmembrane protein 33)
- STIM1 (stromal interaction molecule 1)
- LNP1 (leukemia NUP98 fusion partner 1)
- SEC16B (SEC16 homolog B, endoplasmic reticulum export factor)
- REEP5 (receptor accessory protein 5)
- BORA (BORA aurora kinase A activator)
- AMFR (autocrine motility factor receptor)
- ALOX5AP (arachidonate 5-lipoxygenase activating protein)
- OSBPL3 (oxysterol binding protein like 3)
- ATL1 (atlastin GTPase 1)
- STIM2 (stromal interaction molecule 2)
- RTN4 (reticulon 4)
- REEP1 (receptor accessory protein 1)
- SUGP1 (SURP and G-patch domain containing 1)
- PPBPP1 (pro-platelet basic protein pseudogene 1)
- SEC16A (SEC16 homolog A, endoplasmic reticulum export factor)
- ATP2B2 (ATPase plasma membrane Ca2+ transporting 2)
- BET1 (Bet1 golgi vesicular membrane trafficking protein)
- WNT5A (Wnt family member 5A)
- RTN1 (reticulon 1)
- LMAN1 (lectin, mannose binding 1)
- TFG (trafficking from ER to golgi regulator)
- ORAI1 (ORAI calcium release-activated calcium modulator 1)
- PLCD1 (phospholipase C delta 1)
- IMPA1 (inositol monophosphatase 1)
- PEX3 (peroxisomal biogenesis factor 3)
- SEC63 (SEC63 protein translocation regulator)
- TENT4A (terminal nucleotidyltransferase 4A)
- TMEM11 (transmembrane protein 11)
- BCAP31 (B cell receptor associated protein 31)
- STX5 (syntaxin 5)
- SEC24B (SEC24 homolog B, COPII component)
- DERL1 (derlin 1)
- B4GALT6 (beta-1,4-galactosyltransferase 6)
- OSBP (oxysterol binding protein)
- FZD1 (frizzled class receptor 1)
- BRSK1 (BR serine/threonine kinase 1)
- DNAJC6 (DnaJ heat shock protein family (Hsp40) member C6)
- RBP3 (retinol binding protein 3)
- EXOC3 (exocyst complex component 3)
- MYO5A (myosin VA)
- SCN10A (sodium voltage-gated channel alpha subunit 10)
- KDELR1 (KDEL endoplasmic reticulum protein retention receptor 1)
- SEC13 (SEC13 homolog, nuclear pore and COPII component)
- CANX (calnexin)
- NSF (N-ethylmaleimide sensitive factor, vesicle fusing ATPase)
- PARD6A (par-6 family cell polarity regulator alpha)
- ZYX (zyxin)
- DNM1 (dynamin 1)
- IQGAP1 (IQ motif containing GTPase activating protein 1)
- TRPC1 (transient receptor potential cation channel subfamily C member 1)
- RBPJ (recombination signal binding protein for immunoglobulin kappa J region)
- PRKN (parkin RBR E3 ubiquitin protein ligase)
- FKBP1A (FKBP prolyl isomerase 1A)
- TGOLN2 (trans-golgi network protein 2)
- LBR (lamin B receptor)
- GPI (glucose-6-phosphate isomerase)
- GOLPH3 (golgi phosphoprotein 3)
- VCP (valosin containing protein)
- SLC8A1 (solute carrier family 8 member A1)
- LTC4S (leukotriene C4 synthase)
- EMD (emerin)

Set: cortical endoplasmic reticulum
A cortical network of highly dynamic tubules that are juxtaposed to the plasma membrane and undergo ring closure and tubule-branching movements. (Gene Ontology, GO_0032541)
